# retrotrapezoid nucleus neuron differentiation (GO:0061452)

Organism: Mus musculus
Source: miEAA, GO Annotations indirect mature

microRNAs (5):
mmu-miR-329-3p mmu-miR-362-3p mmu-miR-598-3p mmu-miR-743a-3p mmu-miR-743b-3p
